Organism: Xenopus laevis
Source: Alliance of Genome Resources disease annotations
Evidence codes: IEA electronic annotation

Associated genes (2):
- map3k7.L (mitogen-activated protein kinase kinase kinase 7 L homeolog): marker via orthology, IEA based on MAP3K7 (Hsa)
- map3k7.S (mitogen-activated protein kinase kinase kinase 7 S homeolog): marker via orthology, IEA based on MAP3K7 (Hsa)

Disease: benign hypertensive renal disease
Identifier: DOID:11520
Synonyms: hypertensive renal disease, benign, without mention of renal failure
Parent terms: is a renal hypertension
